Regulation of DNA Binding (GO:0051101)
Homo sapiens, Enrichr library GO Biological Process 2026

Set type: genes annotated to a Gene Ontology biological process
Resource: http://www.geneontology.org/

Genes (28):
HMGB1, JUN, CPNE1, EDF1, MMP9, HES1, FOXC1, SIRT2, TXN, RNF220, LEF1, ZC4H2, NFIB, HMGA2, EGF, SUMO4, PLAUR, ILRUN, IFI16, HJURP, E2F1, SKI, PYHIN1, TFAP4, RSF1,
IGF1, DOT1L, ZBTB7A
